# L-cystine transmembrane transporter activity (GO:0015184)

Organism: Homo sapiens
Source: miEAA, GO Annotations indirect mature

microRNAs (69):
hsa-miR-5571-5p, hsa-miR-7106-3p, hsa-miR-6772-3p, hsa-miR-8485, hsa-miR-4789-5p, hsa-miR-6727-3p, hsa-miR-216a-3p, hsa-miR-3157-5p, hsa-miR-4786-5p, hsa-miR-192-5p, hsa-miR-26a-5p, hsa-miR-4801, hsa-miR-23b-5p, hsa-miR-6742-3p, hsa-miR-1297, hsa-miR-4714-3p, hsa-miR-4465, hsa-miR-329-3p, hsa-miR-320a-3p, hsa-miR-6877-3p, hsa-miR-4279, hsa-miR-23a-5p, hsa-miR-3681-3p, hsa-miR-3619-3p, hsa-miR-4643,
hsa-miR-603, hsa-miR-1343-3p, hsa-miR-1281, hsa-miR-3138, hsa-miR-362-3p, hsa-miR-1976, hsa-miR-7114-5p, hsa-miR-7974, hsa-miR-140-3p, hsa-miR-4722-3p, hsa-miR-6787-3p, hsa-miR-6783-3p, hsa-miR-26b-5p, hsa-miR-215-5p, hsa-miR-6829-3p, hsa-miR-507, hsa-miR-450b-5p, hsa-let-7b-5p, hsa-miR-615-3p, hsa-miR-6736-3p, hsa-miR-548e-5p, hsa-miR-382-5p, hsa-miR-128-3p, hsa-miR-3680-3p, hsa-miR-4800-5p,
hsa-miR-6852-5p, hsa-miR-660-3p, hsa-miR-939-3p, hsa-miR-4691-3p, hsa-miR-484, hsa-miR-557, hsa-miR-1284, hsa-miR-4731-3p, hsa-miR-335-5p, hsa-miR-448, hsa-miR-129-5p, hsa-miR-6819-3p, hsa-miR-124-3p, hsa-miR-142-3p, hsa-miR-4776-5p, hsa-miR-6791-3p, hsa-miR-150-5p, hsa-miR-5697, hsa-miR-3941
